microRNA set: Presynaptic function of Kainate receptors
Species: Homo sapiens
Database: miEAA, miRPathDB Reactome mature

microRNAs (3):
- hsa-miR-6816-3p
- hsa-miR-8080
- hsa-miR-1287-5p
